interleukin-6-mediated signaling pathway
Macaca mulatta, Gene Ontology annotations

The series of molecular signals initiated by interleukin-6 binding to a receptor on the surface of a target cell, and ending with the regulation of a downstream cellular process, e.g. transcription.

Identifier: GO:0070102
Synonyms: interleukin-6-mediated signalling pathway
Parent terms: is a cytokine-mediated signaling pathway; part of cellular response to interleukin-6
Aspect: biological process
Evidence codes: IBA biological aspect of ancestor; IEA electronic annotation; ISS sequence or structural similarity

Genes annotated directly (2):
- IL6R (interleukin 6 receptor): involved in, IBA; IEA
- IL6 (interleukin 6): involved in, IBA; IEA; ISS

Genes annotated directly: involved in, IEA (9):
SPI1 STAT3 YAP1 JAK1 SRC ST18 FER CTR9 IL6ST
